# EPIDERMAL DIFFERENTIATION COMPLEX

Organism: Homo sapiens
Source: DisGeNET, all sources
Class: Disease or Syndrome

Score below 0.1, mostly text-mined (38):
FLG, S100A1, S100B, PSORS4, S100A7, ELOVL6, S100A9, S100A14, S100A7A, FLG2, C4BPA, DEFB4A, EGR3, LRRC32, IL1B, IL4, IL13, IVL, S100A6, SPRR1A, SPRR3, TLR4, SETD1A, LHFPL6, CRCT1,
PGLYRP4, COG6, TSLP, IL33, PGLYRP3, DEFB104A, LCE3B, LCE3C, HRNR, KPRP, DEFB104B, ANXA8, DEFB4B

UMLS: C1832097
